# PMC9360417-Table 7.XLSX-hypo-up-Unnamed 1

Organism: Homo sapiens
Source: Enrichr library Rummagene signatures
Set type: gene sets mined from supplementary tables of open-access papers
Resource: https://rummagene.com/

Labelled up (181):
ACADS, ACO2, ACSS2, ADGRF5, ADPRH, ADRA1B, AFG1L, AGPAT2, AMY1A, AMY1B, AMY1C, AMY2A, AMY2B, ANK1, ANKRD33B, ANO8, ANTKMT, APOBEC2, AR, ATG9B, BAG3, BCORL1, BHLHE40, BIRC8, BTBD1,
CA4, CACNG1, CAND2, CAPN3, CASQ2, CAVIN1, CD36, CDC42EP3, CDH20, CLCN1, CLIP4, CLUH, CMTM8, CNKSR1, COL6A3, COQ5, COQ8B, CPT2, DBNDD2, DBT, DEPTOR, DHRS7B, DNAJB5, DNAJB9, DNAJC28,
DRC11, DUSP1, DUSP10, DUSP28, ECHDC1, EGF, EGLN1, ETFDH, ETFRF1, FAHD1, FAM117A, FAM124B, FAM81A, FGF13, FHIP1B, GADD45A, HHATL, HIBCH, HJV, HPDL, HS3ST1, HSPB3, HTR1A, IMMT, IP6K3,
ITIH5, JPH1, JUN, KCNJ2, KIAA0513, KLF13, KLF15, KLHDC3, KLHL31, KLHL41, LGALSL, LIPT2, LRRC39, LSMEM1, MAPKAPK3, MAVS, MBP, MICOS10, MIEF2, MIMS1, MMUT, MRPL2, MSRA, MTERF2, MTUS1,
MYBPH, MYO18B, MYOT, NDUFS3, NDUFS5, NDUFV3, NHERF4, NLRC5, NT5C1A, NT5C3A, NTMT2, NXNL1, OLFML2A, ORAI1, OSBP2, OTUD7A, P2RX5, P2RY1, PAQR9, PHOSPHO1, PIK3R6, PLCD4, PLPP7, PMP2, PPARGC1A,
PPM1A, PPP1R12B, PRKAA2, PRKAB2, RAB17, RALY, RAP1GAP, RASL12, RBM38, RCSD1, RD3L, REEP1, RYR3, SCNN1A, SEMA7A, SGK1, SIK1, SLC16A3, SLC25A12, SLC25A34, SLC25A42, SLC35D1, SMPX, SNCG, SRL,
ST3GAL6, ST6GAL1, STK11, SUCLG1, SYNPO2L, TCIM, TENT5B, TEX2, TFEB, TMCC2, TMEM117, TMEM120A, TMEM161A, TMEM233, TMOD4, TNFRSF8, TOB1, TOGARAM2, TRIM7, TSC22D3, UBE2B, UBXN2A, UGT8, USP13, USP2,
USP28, VEGFA, VWA8, XIAP, ZC3H12C, ZNF385C

Study: PMC9360417
